Phenotype: Compensatory face turn to the right
Species: Homo sapiens
Database: Human Phenotype Ontology gene annotations
Description: A tendency to turn the face to the right to compensate for a limitation of eye movement.
Identifier: HP:0031707
Parent terms: is a Compensatory head posture

Genes with this phenotype in their diseases (1):
- AHR (aryl hydrocarbon receptor): foveal hypoplasia 3 (OMIM:620958, 1/1)
